# BH4-deficient hyperphenylalaninemia A

Organism: Mus musculus
Source: Rat Genome Database disease ontology annotations
Evidence codes: IAGP association of genotype and phenotype; ISO sequence orthology

A tetrahydrobiopterin (BH4)-deficient hyperphenylalaninemia that is characterized by hyperphenylalaninemia, depletion of the neurotransmitters dopamine and serotonin, and progressive cognitive and motor deficits that has material basis in autosomal recessive inheritance of mutation in the gene encoding 6-pyruvoyl-tetrahydropterin synthase (PTS) on chromosome 11q23.1.

Genes annotated directly (2):
- Pah (phenylalanine hydroxylase): ISO from ClinVar PMID:10196714
- Pts (6-pyruvoyl-tetrahydropterin synthase): IAGP from MouseDO; ISO from CTD; ISO from OMIM; 1 more

Identifier: DOID:0090106
Synonyms: 6-pyruvoyl-tetrahydrobiopterin synthase deficiency; 6-pyruvoyl-tetrahydropterin synthase deficiency; HPABH4A; Hyperphenylalaninemia, BH4-Deficient, Type A; Hyperphenylalaninemia due to 6-pyruvoyltetrahydropterin synthase deficiency; PTS Deficiency
Parent terms: is a autosomal recessive disease; is a tetrahydrobiopterin (BH4)-deficient hyperphenylalaninemia; is a phenylketonuria
